Organism: Homo sapiens
Source: Harmonizome dataset GO Biological Process Annotations 2023
Set type: biological process
Association: gene-biological process associations from curated gene annotations
Measurement: association by literature curation

Genes (24):
ARHGEF18, BSN, CGNL1, DLG4, DSP, FERMT2, HEG1, ILF3, JAK1, JAM3, KIF3A, MARVELD3, NECTIN1, NLGN1, NLGN2, NPHS1, PAK2, PCLO, SHANK1, STAU1, STAU2, TJP1, TJP2, TJP3

Set: protein localization to cell junction
A process in which a protein is transported to, or maintained in, a location within a cell junction. (Gene Ontology, GO_1902414)
Link: http://amigo.geneontology.org/amigo/term/GO_1902414
